glomerular filtration
Rattus norvegicus, Gene Ontology annotations

The process in which plasma is filtered through the glomerular membrane which consists of capillary endothelial cells, the basement membrane, and epithelial cells. The glomerular filtrate is the same as plasma except it has no significant amount of protein.

Identifier: GO:0003094
Parent terms: is a renal filtration
Aspect: biological process
Evidence codes: IBA biological aspect of ancestor; IC inferred by curator; IEA electronic annotation; IEP expression pattern; IMP mutant phenotype; ISO sequence orthology; ISS sequence or structural similarity

Genes annotated directly (11):
- Cd34 (CD34 molecule): involved in, IEP PMID:18319274; ISO
- Ednra (endothelin receptor type A): involved in, IMP PMID:20823379; ISO
- Magi2 (membrane associated guanylate kinase, WW and PDZ domain containing 2): involved in, IC PMID:15994232
- Myo1e (myosin IE): involved in, ISS; ISO
- Nphs1 (NPHS1 adhesion molecule, nephrin): involved in, IC PMID:15994232
- Podxl (podocalyxin-like): involved in, IC PMID:15994232
- Rhpn1 (rhophilin, Rho GTPase binding protein 1): acts upstream of or within, ISO | involved in, IEA
- Rhpn2 (rhophilin, Rho GTPase binding protein 2): acts upstream of or within, ISO | involved in, IEA
- Sulf1 (sulfatase 1): involved in, ISO
- Tbc1d8b (TBC1 domain family member 8B): involved in, IBA; IEA; ISO
- Tmem63c (transmembrane protein 63c): involved in, IMP PMID:30900988

Genes annotated directly: involved in, IEA; ISO (5):
- Jchain (joining chain of multimeric IgA and IgM)
- Kirrel1 (kirre like nephrin family adhesion molecule 1)
- Sulf2 (sulfatase 2)
- Edn1 (endothelin 1)
- Mcam (melanoma cell adhesion molecule)

Genes annotated directly: acts upstream of or within, ISO (5):
Umod Xpnpep3 Adgrf4 Adgrf5 Aqp1
